GO term: S-methyl-5-thioadenosine phosphorylase activity
Species: Pseudomonas aeruginosa PAO1
Database: Gene Ontology annotations
Description: Catalysis of the reaction: 5'-methylthioadenosine + phosphate = adenine + 5-methylthio-D-ribose 1-phosphate.
Identifier: GO:0017061
Synonyms: 5'-methylthioadenosine phosphorylase activity
Parent terms: is a purine-nucleoside phosphorylase activity
Aspect: molecular function
Evidence codes: IBA biological aspect of ancestor; IEA electronic annotation; ISS sequence or structural similarity

Genes annotated directly (3):
- PA1469 (hypothetical protein): enables, IBA
- PA4543 (hypothetical protein): enables, ISS; IBA
- PA3004 (S-methyl-5'-thioinosine phosphorylase): enables, IEA; IBA
